# accessory olfactory bulb granule cell layer

Organism: Mus musculus
Source: Alliance of Genome Resources curated wild-type expression
Aspect: anatomical structure

Genes expressed here (11):
- Grm8 (glutamate receptor, metabotropic 8): (TS28, RNA in situ) PMID:7722646
- Cdh2 (cadherin 2): (TS27, RNA in situ) PMID:17278136; (TS28, RNA in situ) PMID:17278136
- Cdh8 (cadherin 8): (TS28, RNA in situ) PMID:17278136
- Epha5 (Eph receptor A5): (TS28, knock-in reporter) PMID:19326470; (TS27, knock-in reporter) PMID:19326470
- Tfap2e (transcription factor AP-2, epsilon): (TS27, RNA in situ) PMID:14572467
- Cdh13 (cadherin 13): (TS28, RNA in situ) PMID:17278136
- Cdh4 (cadherin 4): (TS28, RNA in situ) PMID:17278136; (TS27, RNA in situ) PMID:17278136
- Cntn5 (contactin 5): (TS28, RNA in situ) PMID:28346043
- Ahi1 (Abelson helper integration site 1): (TS28, immunohistochemistry) PMID:18785627
- Plxna3 (plexin A3): (TS27, RNA in situ) PMID:11241833
- Gprin1 (G protein-regulated inducer of neurite outgrowth 1): (TS28, RNA in situ) PMID:18729205

Identifier: EMAPA:35109
Parent terms: part of accessory olfactory bulb
